GO term: paracellular transport
Species: Sus scrofa
Database: Gene Ontology annotations
Description: The directed movement of substance through the space in between adjacent cells, rather than through the cells themselves.
Identifier: GO:0160184
Parent terms: is a transport
Aspect: biological process
Evidence codes: IBA biological aspect of ancestor; IEA electronic annotation; ISS sequence or structural similarity

Genes annotated directly (2):
- CLDN16 (claudin 16): involved in, IBA; IEA
- CLDN17 (claudin 17): involved in, ISS; IBA; IEA

Genes annotated directly: involved in, IBA (4):
- CLDN10 (claudin 10)
- CLDN8 (claudin 8)
- CLDN15 (claudin 15)
- A0A287B9M0
